Organism: Homo sapiens
Source: Harmonizome dataset GeneRIF Biological Term Annotations
Set type: biological term
Association: gene-biological term associations from literature-supported statements describing functions of genes
Measurement: association by literature curation

Genes (33):
ACP1 ADIPOQ ANPEP APP BDNF CASP3 CISD1 CNR1 COMT CYP2D6 DEFB1 DPP4 DRD2 EDN1 EGFR EGR1 FLG FOXP3 GSTP1 HSD11B2 HSD17B2 KCNMA1 MIF MLC1 NR1I3
SLC36A1 SLC5A5 SLC6A4 SOD2 TAC1 TAC3 TNF UGT2B17

Set: substances
